Compounds and their targets, DrugCentral
Organism: Sus scrofa

acarbose: Pancreatic alpha-amylase (AMY2; pIC50 4.45; enzyme)
adenosine phosphate: Fructose-1,6-bisphosphatase 1 (FBP1; pIC50 5.89; enzyme)
alcuronium: Muscarinic acetylcholine receptor M2 (CHRM2; pEC50 8.7; gpcr)
atorvastatin: 3-hydroxy-3-methylglutaryl-coenzyme A reductase (HMGCR; pIC50 4.49; enzyme)
bithionol: Sodium/potassium-transporting ATPase subunit alpha-2 (ATP1A2; pIC50 5.299; ion channel)
bosentan: Endothelin-1 receptor (EDNRA; pIC50 8.12; gpcr)
calcitriol: Vitamin D3 receptor (VDR; pKd 10.15; nuclear hormone receptor)
chlormadinone: Sodium/potassium-transporting ATPase subunit alpha-2 (ATP1A2; pIC50 5.34; ion channel)
cilastatin: Dipeptidase 1 (DPEP1; pKi 6.96; enzyme)
cisplatin: Sodium/potassium-transporting ATPase subunit alpha-2 (ATP1A2; pIC50 5.026; ion channel)
clozapine: D(1A) dopamine receptor (DRD1; pKi 6.38; gpcr)
colchicine: Tubulin (TUBA1A; pKi 5.24; structural)
colchicine: Tubulin alpha-1A chain (TUBA1A; pKi 5.6; structural)
cridanimod: Trypsin (P00761; pAC50 5.15; enzyme)
dibrompropamidine: Acrosin (ACR; pKi 5.77; enzyme)
digitoxin: Sodium/potassium-transporting ATPase subunit alpha-2 (ATP1A2; pIC50 6.648; ion channel)
digoxin: Sodium/potassium-transporting ATPase subunit alpha-2 (ATP1A2; pIC50 5.783; ion channel)
dipyridamole: Cyclic AMP-specific phosphodiesterase SSPDE4A1A (PDE4A; pIC50 5.28; enzyme)
dipyridamole: Cyclic nucleotide phosphodiesterase PDE3A (Q9XSW7; pIC50 4.36; enzyme)
dithranol: Trypsin (P00761; pIC50 5.9; enzyme)
epalrestat: Alcohol dehydrogenase [NADP(+)] (AKR1A1; pIC50 5.82; enzyme)
fluostigmine: Liver carboxylesterase (Q29550; pIC50 7.3; enzyme)
gabapentin: Uncharacterized protein; Voltage-dependent calcium channel alpha-2 delta subunit (CACNA2D1; pIC50 7.15; ion channel)
gallamine: Muscarinic acetylcholine receptor M2 (CHRM2; pEC50 6.89; gpcr)
gossypol: Malate dehydrogenase, cytoplasmic (MDH1; pIC50 5.24; enzyme)
gossypol: Malate dehydrogenase, mitochondrial (MDH2; pIC50 5.55; enzyme)
gramicidin: Sodium/potassium-transporting ATPase subunit alpha-2 (ATP1A2; pIC50 5.289; ion channel)
haloperidol: 5-hydroxytryptamine receptor 2A (HTR2A; pKi 7.52; gpcr)
haloperidol: D(1A) dopamine receptor (DRD1; pKi 7.03; gpcr)
haloperidol decanoate: D(1A) dopamine receptor (DRD1; pKi 6.85; gpcr)
hexachlorophene: Sodium/potassium-transporting ATPase subunit alpha-2 (ATP1A2; pIC50 5.212; ion channel)
hydroxystilbamidine: Trypsin (P00761; pAC50 5.5; enzyme)
kojic acid: D-amino-acid oxidase (DAO; pKi 4.68; unclassified)
mepacrine: Phospholipase A2 group 1B (PLA2G1B; pIC50 4; enzyme)
miconazole: Sodium/potassium-transporting ATPase subunit alpha-2 (ATP1A2; pIC50 4.715; ion channel)
mifepristone: Glucocorticoid receptor (NR3C1; pIC50 7.96; nuclear hormone receptor)
miglustat: Uncharacterized protein (TREH; pIC50 4.44; enzyme)
milrinone: Cyclic AMP-specific phosphodiesterase SSPDE4A1A (PDE4A; pIC50 4.89; enzyme)
milrinone: Cyclic nucleotide phosphodiesterase PDE3A (Q9XSW7; pIC50 6.07; enzyme)
nitisinone: 4-hydroxyphenylpyruvate dioxygenase (HPD; pIC50 7.4; enzyme)
